Organism: Homo sapiens
Source: miEAA, NPInter mature

microRNAs (3):
- hsa-miR-214-5p
- hsa-miR-486-3p
- hsa-miR-532-3p

microRNA set: NONHSAG001462
